Organism: Homo sapiens
Source: miEAA, TAM Function precursor

microRNAs (78):
- hsa-let-7a-1
- hsa-let-7a-2
- hsa-let-7a-3
- hsa-let-7b
- hsa-let-7c
- hsa-let-7d
- hsa-let-7e
- hsa-let-7f-1
- hsa-let-7f-2
- hsa-let-7g
- hsa-let-7i
- hsa-mir-1-1
- hsa-mir-1-2
- hsa-mir-10b
- hsa-mir-1226
- hsa-mir-125b-1
- hsa-mir-125b-2
- hsa-mir-128-1
- hsa-mir-128-2
- hsa-mir-129-1
- hsa-mir-129-2
- hsa-mir-130b
- hsa-mir-134
- hsa-mir-143
- hsa-mir-145
- hsa-mir-146a
- hsa-mir-155
- hsa-mir-16-1
- hsa-mir-16-2
- hsa-mir-17
- hsa-mir-181a-1
- hsa-mir-181a-2
- hsa-mir-181b-1
- hsa-mir-181b-2
- hsa-mir-182
- hsa-mir-183
- hsa-mir-184
- hsa-mir-18a
- hsa-mir-19a
- hsa-mir-19b-1
- hsa-mir-19b-2
- hsa-mir-203a
- hsa-mir-203b
- hsa-mir-205
- hsa-mir-206
- hsa-mir-20a
- hsa-mir-21
- hsa-mir-210
- hsa-mir-212
- hsa-mir-221
- hsa-mir-222
- hsa-mir-23a
- hsa-mir-23b
- hsa-mir-24-1
- hsa-mir-24-2
- hsa-mir-25
- hsa-mir-29a
- hsa-mir-29b-1
- hsa-mir-29b-2
- hsa-mir-29c
- hsa-mir-30b
- hsa-mir-30c-1
- hsa-mir-30c-2
- hsa-mir-30d
- hsa-mir-34a
- hsa-mir-376c
- hsa-mir-380
- hsa-mir-494
- hsa-mir-497
- hsa-mir-630
- hsa-mir-7-1
- hsa-mir-7-2
- hsa-mir-7-3
- hsa-mir-885
- hsa-mir-92a-1
- hsa-mir-92a-2
- hsa-mir-939
- hsa-mir-98

microRNA set: Cell Death
